PMC9528698-NIHMS1835045-supplement-Supp Table 44 20.Xlsx-Control TTN-Gene TTN
Homo sapiens, Enrichr library Rummagene kinases

Study: PMC9528698
Set type: gene sets mined from supplementary tables of open-access papers
Resource: https://rummagene.com/

Genes (69):
FGD6 DYSF MICALL1 LMTK1 ADA LMNA HSP90B1 ASPH ABLIM3 S100A8 CCL2 CD36 RHOH DUSP2 NAMPT TPST1 GPRC5C FSIP1 FBLN5 S100A6 NAA25 GLDN LPAR3 TIMP1 ME2
MARCO CLSPN STING1 SLC12A8 FCGBP SLC2A14 ERGIC3 IL1R2 RASGRP3 SERPINE1 FN1 CREM APOD HSP90B2P S100A4 PTCRA TGFBI DOCK3 FABP4 JAK3 CTSV CTSL TNFRSF11A SLC39A8 ACTB
PPM1E SEMA4B PDIA3 MRPS6 PRKCA THBS1 RFLNB BCL2A1 TPRG1 LGALS1 VCAN ZSCAN20 RAB7B HK3 HIPK2 IER3 PCOLCE2 GPATCH4 SLC2A3
